Pulmonary Histiocytosis X
Homo sapiens, Harmonizome dataset DisGeNET Gene-Disease Associations

Link: https://www.disgenet.org/browser/0/1/0/C1455705
Set type: disease
Association: gene-disease associations curated from genetic association studies
Measurement: genetic association by data aggregation from genome-wide association and other genetic association studies

Genes (9):
- ALK (ALK receptor tyrosine kinase)
- BRAF (B-Raf proto-oncogene, serine/threonine kinase)
- CD1A (CD1a molecule)
- CSF2 (colony stimulating factor 2)
- EGFR (epidermal growth factor receptor)
- FN1 (fibronectin 1)
- MAP2K7 (mitogen-activated protein kinase kinase 7)
- NRAS (NRAS proto-oncogene, GTPase)
- SPP1 (secreted phosphoprotein 1)
